positive regulation of protein tyrosine kinase activity
Mus musculus, miEAA, miRPathDB GO Biological process mature

microRNAs (1):
mmu-miR-3078-5p
